Disease: visceral heterotaxy 1
Species: Rattus norvegicus
Database: Rat Genome Database disease ontology annotations
Description: A visceral heterotaxy that is characterized by randomization of the placement of visceral organs, including the heart, lungs, liver, spleen, and stomach and that has material basis in mutation in the ZIC3 gene on chromosome Xq26.
Identifier: DOID:0051016
Synonyms: congenital heart defects, multiple types, 1, X-Linked; dextrocardia with other cardiac malformations; Heterotaxy, Visceral, 1, X-Linked; Heterotaxy, Visceral, X-Linked; HTX1; laterality, X-linked
Parent terms: is a visceral heterotaxy; is a X-linked recessive disease; is a Congenital Heart Defects, X-Linked; is a Congenital Heart Defects, Multiple Types; is a dextrocardia
Evidence codes: ISO sequence orthology

Genes annotated directly (1):
- Zic3 (Zic family zinc finger 3): ISO from CTD; ISO from OMIM; ISO from ClinVar PMID:10980576
